# chondroitin sulfate binding

Organism: Mus musculus
Source: Gene Ontology annotations
Aspect: molecular function
Evidence codes: IDA direct assay; IEA electronic annotation; ISO sequence orthology; ISS sequence or structural similarity

Binding to chondroitin sulfate, a glycosaminoglycan made up of two alternating monosaccharides: D-glucuronic acid (GlcA) and N-acetyl-D-galactosamine (GalNAc).

Genes annotated directly (10):
- Impg1 (interphotoreceptor matrix proteoglycan 1): enables, ISS
- Ptn (pleiotrophin): enables, ISS; IEA; ISO
- Dpysl3 (dihydropyrimidinase-like 3): enables, ISS; ISO; IEA
- Rtn4rl1 (reticulon 4 receptor-like 1): enables, IDA PMID:22406547
- Ptprs (protein tyrosine phosphatase receptor type S): enables, IDA PMID:22406547
- Adgre5 (adhesion G protein-coupled receptor E5): enables, ISO
- Mdk (midkine): enables, IDA PMID:10978312
- Rtn4r (reticulon 4 receptor): enables, IDA PMID:22406547
- Agrn (agrin): enables, IDA PMID:12773545
- Ambp (alpha 1 microglobulin/bikunin precursor): enables, ISO

Identifier: GO:0035374
Parent terms: is a glycosaminoglycan binding; is a sulfur compound binding
